Organism: Homo sapiens
Source: Human Phenotype Ontology gene annotations

Genes with this phenotype in their diseases (2):
- NKX2-5 (NK2 homeobox 5): Thyroid ectopia (ORPHA:95712, frequent)
- PAX8 (paired box 8): Thyroid ectopia (ORPHA:95712, frequent)

Phenotype: Cold intolerance
The inability to maintain a comfortable body temperature in a cold environment or cold temperatures.
Identifier: HP:6000855
Synonyms: Cold sensitivity
Parent terms: is a Abnormality of temperature regulation
